# amidophosphoribosyltransferase activity

Organism: Sus scrofa
Source: Gene Ontology annotations
Aspect: molecular function
Evidence codes: IBA biological aspect of ancestor; IEA electronic annotation

Catalysis of the reaction: 5-phospho-beta-D-ribosylamine + L-glutamate + diphosphate = 5-phospho-alpha-D-ribose 1-diphosphate + L-glutamine + H2O.

Genes annotated directly (1):
- PPAT (phosphoribosyl pyrophosphate amidotransferase): enables, IEA; IBA

Identifier: GO:0004044
Parent terms: is a pentosyltransferase activity
